Organism: Homo sapiens
Source: Harmonizome dataset dbGAP Gene-Trait Associations
Set type: trait
Association: gene-trait associations curated from genetic association studies
Measurement: genetic association by data aggregation from genome-wide association and other genetic association studies

Genes (72):
NTM, TRIO, CCT7, GCK, TMBIM6, SAMD4A, C8orf34, MYOM1, SMYD5, MTCL1, NRG3, GRIN2A, ABLIM1, NR2C2, KCNH3, FMNL3, NRXN1, TMEM235, CHST8, ABCC4, ABCG1, PALD1, SEMA5A, PRDM1, TADA2A,
LINC02906, IARS1, GATA2, ZNF829, PDGFD, PRPF40B, CENPP, PON1, ECM2, CASP6, THBS4, MAP9, SLC25A32, KCNIP4, PTPRD, CNTNAP2, NRAP, DCAF13, PRDM16, JAKMIP1, FRMD4A, FGD3, COP1, KLHL22, BEND7,
CRYBG2, LINC00240, PRKDC, TMEM178A, COL6A5, MCUB, FOXN3, ADARB2, BORCS5, CLCN1, CFAP61, CRNKL1, ALDH1A1, CTHRC1, PLEKHD1, UGCG, EPHB1, MUSK, SMARCA2, CTSC, ZNF568, LDLRAD3

Gene list: Elbow
trait belonging to MESH category Anatomy Category (Database of Genotypes and Phenotypes)
